# IGROV1

Organism: Homo sapiens
Source: Harmonizome dataset DepMap CRISPR Gene Dependency
Set type: cell line
Association: gene-cell line associations by sensitivity of cell line to gene knockdown
Measurement: relative cell proliferation

Endometrioid Ovarian Cancer cell line (Cancer Dependency Map)

Genes (1042):
P2RY4 IRAG1 PDLIM4 ALOX5AP GPR161 CCNG2 PMAIP1 ARHGEF6 ARHGAP35 AMTN ARHGAP24 NR1I3 MX1 TTC21B SULF1 CCDC80 C1QL2 MFSD6 NOTCH4 IL36RN FBXO34 GLP1R HSD17B6 APOBEC3H ING4
LRRK2 PCSK5 RNF125 TNFRSF10C FABP6 PCDHB5 BOD1L2 ARSJ A2ML1 ARX ALPK1 UMODL1 MMRN1 CETP ATP8A2 SH2D4A SLC35F5 PRAF2 AKAP5 DSG1 KRT78 ABL2 BAZ2B ADAM19 BTNL3
USP29 OARD1 RXFP1 RTCA KCNJ15 FCGR3A FAM241A CPA4 TNFSF8 SCML1 RIC3 NXPH2 DSCAM COL15A1 TMF1 STATH PTPRR ARL3 NIPA1 PABIR2 TSHZ2 EMP1 KPRP LNP1 LRRC20
TEX55 EGF ASCL3 ZBTB10 BBS7 ZNF385B GDPD4 LCN2 ACTC1 MYO19 ACMSD FNDC7 SYP BEST1 TAAR8 MMP8 BEND6 RAB3D ABLIM2 OMG OTUD7A ARL5A BEX1 VDR TAF4B
METTL6 RNASE8 LY86 ADCY8 FLT4 CPLANE1 MBD5 TMEM39A SLC26A3 SUSD1 DCAF4L1 EVI5L TLL2 CNKSR3 HSD17B13 CNTN1 SULT1B1 SPATA32 ZKSCAN2 ABLIM3 ASGR2 SEMA4D N4BP2 KIF5B FRMPD1
FAM47E FLACC1 BST1 ATP12A DNAJC18 SLC5A12 ZP2 FAM153A PLP1 MGAT4C PHKA1 SOAT2 NEK9 ADAM30 GJB1 TAC3 ILDR2 MUC15 SULT1A2 MYO1A SMAP1 SLC68A1 PGLYRP2 SALL1 IGSF21
PCYT1B HBB ALDH5A1 CELF4 DAZAP2 EPHA2 SHROOM1 CSF2 LRRIQ4 CNP RAB2A CCSER1 AQP6 ADCY10 CSRNP3 EOGT BTG3 MAP1A MAGEA1 SLC2A2 TRAPPC3L DPT ARL5B ACOXL P4HA2
KIF13B LIX1L IL23A QTMAN FPR2 C8orf34 NIM1K SLC4A8 JOSD2 NDFIP1 ZNF44 PLA2R1 OSTF1 ZSWIM2 TDRD7 GORAB DNALI1 ANO10 CCNI MC2R THNSL2 SPATA13 TRIM55 GRID2IP BMP2
SLC9A2 PJA2 PLAC1 SERPINA12 HELQ OGFRL1 PLAC9 NDST4 GJB6 PLAUR GNRHR DOP1A ITGAE GADD45G S100A1 RGN E2F5 AKAP3 LTBP2 AWAT2 SLC2A9 CLPSL2 RTP4 S100A5 WNT1
CABLES1 KCNK13 FSTL3 LRP4 FGF7 ARMCX4 EPCAM TENM1 KLHL33 VLDLR TMCC2 TBC1D4 CNOT8 C18orf32 TRAF1 SLC5A2 PLXDC1 ZNF670 UNC13B RNASE6 PCDH1 SLC6A17 SLC37A2 BTBD8 PRSS16
RXYLT1 NPHP1 XIRP2 NAP1L3 FAM220A SMLR1 BGLAP ZNF706 BLMH ZNF99 ELMO3 PKN1 KCNB1 LMO1 SLC2A5 FSD1 SELENBP1 LACRT PPFIA3 ST8SIA1 RAB3B CNGA3 RDH16 GBA2 KRTAP21-3
SIDT1 SLC6A2 RELL1 MPP4 CHRM1 FBN1 BCL2L12 GRM1 CCDC33 ATXN3 GAREM1 MAP3K12 SLC14A1 TRMT44 DIO2 EHHADH AVIL TNFAIP8 PRSS12 JPH1 AMPD1 SLCO2A1 NT5C1B ERCC6L2 TTBK1
WRN MDGA1 NTAN1 POTED LYZL4 IL36A ACAN ADAD1 GNPDA1 SYT2 GIP ARL5C BDNF HRH2 SOX17 ANKRD30A CTDSPL KIDINS220 DZIP1 RHOC KATNIP DLX2 ZBTB9 WSCD1 PHF24
ADCYAP1 LMBR1L PLP2 DYSF ANKDD1A FLT1 NFKB1 JPH3 PNPLA1 SLC25A2 CIMIP7 KCNC1 ISOC1 KANK1 FAM20C SIGLEC10 GPR119 PROB1 GAS2 SNAP25 UBTD2 SLC44A4 ZNF556 HMBOX1 VANGL2
WNK4 ACOT13 ARAP1 MXI1 CST9 IL1RN GSTM3 TTC34 CD4 TMTC3 THAP9 RRAGD CLEC10A CPLX3 DCC NPTX2 IL20RB MYZAP IGSF6 GRID2 ELK1 SBSPON SCGB3A2 ABCC12 B4GALNT2
BRWD1 CCDC149 LRRC2 TNC ARID3B TOB2 FRAS1 NPL LSAMP TIGAR FAN1 FNDC3A IKZF5 TMEM268 FXYD6 CCN3 PFKFB4 ZBTB33 SLC12A1 MEIG1 PRRG1 H4C4 SLCO1C1 CRNN OAT
PCDHB1 SEMA6A PIGY SLC18A2 ZNF773 CCNY CLEC6A CA11 FAM110B BAZ2A HORMAD2 BPHL GSN CYP26B1 XPR1 PIGO CCKAR THBS4 WDFY4 SLC6A16 SLC35B3 LMAN2 C18orf54 DRGX HOXC11
CD59 SLC46A2 SYNGAP1 CNR1 MICAL1 RHAG EFNA3 SAXO5 PROM1 ATP6V0A1 SLC25A12 MYO7B ZDHHC5 MPDZ SYT3 SIGLEC5 FUCA1 PAX8 CC2D1A NEU3 ZFP91 TMPRSS3 CRYBB3 HOPX PIKFYVE
ADH7 ARHGEF19 DHX34 KAT2B PHYKPL GCNT1 COL1A1 LYZL6 TGM6 THBS3 BRWD3 CCDC9B B3GALT4 UBQLN2 SACK1C ARHGEF11 TRAF5 GLIPR1L2 GBA1 CFAP184 ZC2HC1C SEC11C CD163L1 GCAT ACER3
CITED1 FAM3C BTRC VRK2 ZNF829 EFNB1 ILRUN KSR1 TEKT4 CLCA1 PLEKHO1 NCF2 PTGFRN MYL12A MBD4 ACER2 FOXL1 RCSD1 DCAF4L2 GIMAP7 SHISAL1 DCT KRT40 CXorf65 PPM1H
APOB ZNF474 EGR3 C4orf46 NPY5R ZNF491 RAB13 MYBPH KCNH7 SPTA1 SEC14L4 COL5A2 EMX2 CAMSAP3 HEPACAM SORCS2 PARP9 DAPK1 FGF1 SRGN FYB1 MFAP3 LASP1 TJAP1 KCNG4
CPN2 MYOM2 MYOM3 WDR31 COL5A3 ZNF80 BNIP3L SDC4 ZBTB26 PCP4 TOX3 PPP1R42 RDH10 LCN15 IL1R1 ARAF SCN9A TRPC3 TSHB ERRFI1 SLC16A4 PRIMPOL NUFIP2 MEST TMEM233
ADH5 PNLDC1 PAGE4 HS6ST2 THRSP RBM20 GBP1 KYAT1 PARM1 GALNT17 ZNF30 PSAPL1 HOXC4 IL36G SLC17A7 CMTM2 LGSN MYBPHL FREM3 CLIP1 NDNF SLC31A2 CNTNAP5 TNFRSF8 MALL
DDX60L GBP5 MORC1 EZH1 BCAR3 PRKG2 KLHDC10 SLC38A5 RGS20 GPR17 TRPC7 LDHC SPOCK2 GRHL3 PCED1B SACK1E SSTR1 PRMT2 CBFA2T2 S1PR3 TRMT1 CAP2 TSPAN12 FAM13C TJP2
GPD1 INPP1 B3GNT6 BRME1 AFF3 ANKRD45 IFIH1 FAM168B BMP2K TMEM176B MYG1 AGBL4 IL36B CRLF1 MAGEB5 DHX57 SDK2 LCP2 PNMA8B MTMR6 TMEM179B NFIA PTGDS PCDHGA10 HDHD2
RGS16 IRGC PRDX2 PRXL2A ATP10A CCDC7 GPS2 SNCAIP LAPTM5 SLC38A4 KYNU ANGPTL8 VAV3 DHRS11 UBE2D4 CIDEB TUFT1 LYAR HOXD13 LCE3A MIPOL1 ACSM4 ARID1B HOXD10 LRCH2
TNNI2 PECR SMARCD3 CYB561D1 CCDC136 PRDM13 GRM2 LYPD3 ESYT3 COL12A1 PLCB3 TBX19 RAB20 ADGRG5 STAT5B DSG4 UBE2L6 CPNE3 GARNL3 UNC5C SLC25A36 AGMO BSCL2 GNA14 CLEC2D
STH GCSAM CCR7 DCX SACK1F ANKHD1 PEAR1 FIGN POGLUT2 ASB12 A4GNT CPNE4 FAT4 CLIC5 SORT1 KRTAP8-1 NTSR1 CATSPER1 TM6SF2 KCNA6 PRMT2IP ARFGEF2 NUP210 LYPD1 CYTH2
NUTM1 TTC13 PGM2L1 CLCF1 SBK2 PFKM GP1BB SRPK2 GLA TMEM192 TMPRSS2 HEATR9 MAFF BFSP2 PPP1R3B TPCN1 TGFB1 HCRT NPBWR1 LOXL4 LEO1 TMCO4 PKD2 PSD3 TPM3
PIK3C2A FNDC4 PLEKHA3 ATP11C ABCA8 IRAK1 RAD23A CPA2 PRADC1 TYRO3 HPS5 PTN SHPK PILRA ZBTB39 BTN2A1 ABTB1 SNAP91 CALHM3 FSTL1 PCDHB7 BTBD16 ADAMTS9 CREB3L2 AJM1
DEDD2 TMEM250 GSKIP SIRPB1 PNMA2 RHEBL1 RASGRP2 UGGT1 CCDC63 TPBG NBEAL1 GNA15 SYNJ2 CDH20 OS9 RASGEF1C PIR PTPRH GDAP1 KRTAP19-8 DSTYK ANXA9 FREM1 KCNMB4 HOXC12
CNKSR1 PLAAT5 LYLDT1 ITCH ASGR1 SEMA5A CYP17A1 FAM13A SYNGR4 CELF3 CCDC150 GOLGA4 NCKIPSD TRPV1 MOSPD1 PROP1 DHH NAT1 LDHD MAPK15 LRRC8C DIO1 SAMD7 MEGF11 VNN1
PHLPP2 SSMEM1 SLC25A31 SLC40A1 DRAM1 THUMPD3 OLFML2B STAT2 PPP2R3A PRMT7 AIFM2 PCDHAC2 PTPN18 PAQR8 ZCCHC13 EML1 FHL1 BMPR1B ZNF441 PHF1 MAP3K11 C1orf146 KIAA1549 GYG1 REG4
TTC36 EBF2 SPATA46 ZC3H11D NQO1 C9orf43 OXT ESCO1 STARD13 UCHL1 TBC1D9 QNG1 TANC1 DRP2 THRB SDR9C7 C17orf107 P2RY11 BCDIN3D AQP9 ASB8 CHTOP KREMEN1 C16orf78 MCCC2
ASNSD1 ANKRD10 CEP290 RWDD3 CELA1 GABRP CCDC87 TLCD1 CLEC11A CATSPERQ NALF2 CLN6 REST CFAP20DC PPIC ZGLP1 MPHOSPH9 DUSP21 PCDHGA11 ZNF280A ZNF48 COG6 LGALS13 SNURF ZNF490
BAALC CDR2 ZNF497 RFX8 GSG1L EBAG9 RNF123 POSTN HMCN1 BPIFB6 ZNF423 MYO1E SLC5A9 CCNI2 C2CD3 WFDC11 PDZD7 DENND2D KDM6B CDH19 NR3C2 HUNK TDRD9 SFT2D2 CELSR1
IGSF23 ZNF320 NECTIN1 ANXA4 CSRNP2 CALD1 ITGB7 AMER2 ANXA7 PRAG1 PEX11B DISP3 SLC7A14 FAM78B SLC4A5 NAALAD2 PTH CIP2A CPNE2 MX2 ARL13A PRUNE1 IER3 UBE2Q2 PCDH12
TMEM185B ANKRD53 SYTL4 METTL15 IQCB1 CIMAP2 AMY2A ZMYND11 STEAP1B MINPP1 SPRYD3 GRIP1 GLTPD2 SLC45A3 KPNA4 NDUFAF2 KY SLC17A8 WNT2 EOMES MECOM FAM184B GNG10 SLC35E1 NPFF
DPP4 LOX PCYOX1 GPR52 RFC1 CREBRF RILP ALDH3A2 CLNK ZNF256 ABCC8 SLC5A4 MCUB SYTL5 SHISA9 MMP28 NPM2 DNAJC10 PYURF EPS8L3 CD84 S100A14 RIN3 WASF3 KIAA1549L
PKD2L1 SCGB1A1 CRYL1 RNF133 TESC SSC5D C15orf61 GRK7 ISX HOMEZ ANKS1B FOXL2NB CEP85L NXPE3 SLC35A5 GLIPR2 TMEM117 WDR91 MRM1 MID1 RCOR2 RIT1 MAGED2 KCNB2 MYLIP
SLC25A5 TM4SF4 STRADB CCDC51 CCBE1 EPB41L2 COPRS ESR2 FLG2 IGDCC3 FBXO43 KBTBD3 MRTFB TMEM31 RICTOR ADAMTS20 RBP3 CLPTM1L KRT71 CCDC85A SLC14A2 CACNA1I KLHL10 DNAJC5G LILRB5
SLC25A52 VWCE NFIC C6orf163 SAP130 AFAP1L2 PPP1R3C MAGI3 SLC26A2 KRT82 ORMDL3 GALNT15 AKNAD1 CD68 AUP1 TTLL10 OAS1

Link: https://depmap.org/portal/cell_line/ACH-000966
